Set: PMC5206486 F1
Species: Homo sapiens
Database: Enrichr library PFOCR Pathways 2023
Study: PMC5206486
Set type: genes read from a pathway figure of a published paper
Resource: https://pfocr.wikipathways.org/

Genes (11):
- IFNAR1 (interferon alpha and beta receptor subunit 1)
- IRF3 (interferon regulatory factor 3)
- IRF7 (interferon regulatory factor 7)
- IRF9 (interferon regulatory factor 9)
- JAK1 (Janus kinase 1)
- MAVS (mitochondrial antiviral signaling protein)
- STAT1 (signal transducer and activator of transcription 1)
- STAT2 (signal transducer and activator of transcription 2)
- TRAF3 (TNF receptor associated factor 3)
- TRAF6 (TNF receptor associated factor 6)
- TYK2 (tyrosine kinase 2)
